IGF-Core
Homo sapiens, Signalink, ConsensusPathDB

Genes (22):
AKT1, AKT2, AKT3, CDC42, CREB1, FOXO1, FOXO3, FOXO4, GRAP, IGF1, IGF1R, IGF2, INS, INSR, IRS1, IRS2, IRS4, PDPK1, PIK3CG, RPS6KB1, SOCS2, TGFBR1
